circadian sleep/wake cycle, sleep
Canis lupus familiaris, Gene Ontology annotations

The part of the circadian sleep/wake cycle where the organism is asleep.

Identifier: GO:0050802
Parent terms: is a circadian sleep/wake cycle process; is a sleep
Aspect: biological process
Evidence codes: IEA electronic annotation; ISS sequence or structural similarity

Genes annotated directly (1):
- PLN (phospholamban): involved in, ISS; IEA
